Organism: Homo sapiens
Source: Enrichr library DisGeNET
Set type: genes associated with a disease
Resource: https://www.disgenet.org

Genes (16):
- ADCY5 (adenylate cyclase 5)
- CC2D2A (coiled-coil and C2 domain containing 2A)
- CDC25A (cell division cycle 25A)
- CDC25C (cell division cycle 25C)
- GANAB (glucosidase II alpha subunit)
- GPBAR1 (G protein-coupled bile acid receptor 1)
- GPLD1 (glycosylphosphatidylinositol specific phospholipase D1)
- LRP5 (LDL receptor related protein 5)
- NXN (nucleoredoxin)
- PKD1 (polycystin 1, transient receptor potential channel interacting)
- PKD2 (polycystin 2, transient receptor potential cation channel)
- PRKCSH (PRKCSH beta subunit of glucosidase II)
- RASGRF1 (Ras protein specific guanine nucleotide releasing factor 1)
- SEC63 (SEC63 protein translocation regulator)
- SIL1 (SIL1 nucleotide exchange factor)
- SST (somatostatin)

Gene list: Polycystic liver disease
